Organism: Homo sapiens
Source: Harmonizome
curated annotations of genes with molecular functions

dodecanoyl-[acyl-carrier-protein] hydrolase activity: OLAH
tRNA (carboxymethyluridine(34)-5-O)-methyltransferase activity: ALKBH8, TRMT9B
extracellularly glycine-gated chloride channel activity: GLRA1, GLRA2, GLRA3, GLRB
  Catalysis of the transmembrane transfer of a chloride ion by a channel that opens when extracellular glycine has been bound by the channel complex or one of its constituent parts. (Gene Ontology, GO_0016934)
sodium:iodide symporter activity: SLC5A5
  Catalysis of the transfer of a solute or solutes from one side of a membrane to the other according to the reaction: iodide(out) + Na+(out) = iodide(in) + Na+(in). (Gene Ontology, GO_0008507)
GMP 5'-nucleotidase activity: NT5C2, NT5E
ErbB-3 class receptor binding: CDK5, ERBB2, ERBB3, NRG1, PIK3R1
  Interacting selectively and non-covalently with the protein-tyrosine kinase receptor ErbB-3/HER3. (Gene Ontology, GO_0043125)
oleoyl-CoA ligase activity: ACSL1, SLC27A1, SLC27A4
alkylglycerophosphoethanolamine phosphodiesterase activity: ENPP2
  Catalysis of the reaction: H2O + 1-alkyl-sn-glycero-3-phosphoethanolamine = ethanolamine + 1-alkyl-sn-glycerol 3-phosphate. (Gene Ontology, GO_0047391)
glycosylceramide flippase activity: ATP10A, ATP10B, ATP10D
phenanthrene 9,10-monooxygenase activity: AKR1C1, AKR1C2, AKR1C3
  Catalysis of the reaction: phenanthrene + O2 + NADH + H+ = H2O + NAD+ + phenanthrene-9,10-oxide. (Gene Ontology, GO_0018636)
fructose binding: ALDOA, ALDOB, CLEC4G, PFKL, PFKM, SLC2A5
  Interacting selectively and non-covalently with the D- or L-enantiomer of fructose, the ketohexose arabino-hex-2-ulose. (Gene Ontology, GO_0070061)
alpha-methylacyl-CoA racemase activity: AMACR
  Catalysis of the reaction: (2S)-2-methylacyl-CoA = (2R)-2-methylacyl-CoA. (Gene Ontology, GO_0008111)
5'-deoxyribose-5-phosphate lyase activity: HMGA2, POLL, POLQ, XRCC5, XRCC6
  Catalysis of the beta-elimination of the 5' deoxyribose-5-phosphate at an abasic site in DNA where a DNA-(apurinic or apyrimidinic site) lyase has already cleaved the C-O-P bond 3' to the apurinic or apyrimidinic site. (Gene Ontology, GO_0051575)
interleukin-4 receptor activity: IL2RG, IL4R
  Combining with interleukin-4 and transmitting the signal from one side of the membrane to the other to initiate a change in cell activity. (Gene Ontology, GO_0004913)
S-methyl-5-thioribose-1-phosphate isomerase activity: MRI1
  Catalysis of the reaction: S-methyl-5-thio-alpha-D-ribose 1-phosphate = S-methyl-5-thio-D-ribulose 1-phosphate. (Gene Ontology, GO_0046523)
sterol esterase activity: CEL, CES1, LCAT, LDAH, LIPE, NCEH1
  Catalysis of the reaction: a steryl ester + H2O = a sterol + a fatty acid. (Gene Ontology, GO_0004771)
methionine synthase activity: MTR
  Catalysis of the reaction: (6S)-5-methyl-5,6,7,8-tetrahydrofolate + L-homocysteine = (6S)-5,6,7,8-tetrahydrofolate + L-methionine. (Gene Ontology, GO_0008705)
dolichyl-phosphate beta-D-mannosyltransferase activity: DPM1
  Catalysis of the reaction: GDP-mannose + dolichyl phosphate = GDP + dolichyl D-mannosyl phosphate. (Gene Ontology, GO_0004582)
ADP-ribosylarginine hydrolase activity: ADPRH
  Catalysis of the reaction: N2-(ADP-D-ribosyl)-L-arginine + H2O = L-arginine + ADP-ribose. (Gene Ontology, GO_0003875)
thioredoxin peroxidase activity: PRDX1, PRDX2, PRDX3, PRDX4, PRDX5
  Catalysis of the reaction: thioredoxin + hydrogen peroxide = thioredoxin disulfide + H2O. (Gene Ontology, GO_0008379)
interleukin-6 receptor activity: IL6R, IL6ST
  Combining with interleukin-6 and transmitting the signal from one side of the membrane to the other to initiate a change in cell activity. (Gene Ontology, GO_0004915)
BRE binding: CELF1, CELF4
  Interacting selectively and non-covalently with the RNA element BRE (Bruno response element). (Gene Ontology, GO_0042835)
N-acetyllactosaminide alpha-2,3-sialyltransferase activity: ST3GAL4
  Catalysis of the reaction: CMP-N-acetylneuraminate + beta-D-galactosyl-1,4-N-acetyl-D-glucosaminyl-glycoprotein = CMP + alpha-N-acetylneuraminyl-2,3-beta-D-galactosyl-1,4-N-acetyl-D-glucosaminyl-glycoprotein. (Gene Ontology, GO_0008118)
beta-fructofuranosidase activity: SI
  Catalysis of the reaction: a fructofuranosylated fructofuranosyl acceptor + H2O = a non fructofuranosylated fructofuranosyl acceptor + a beta-D-fructofuranoside. (Gene Ontology, GO_0004564)
N-acetyllactosaminide beta-1,6-N-acetylglucosaminyltransferase activity: GCNT2, GCNT4
  Catalysis of the reaction: UDP-N-acetyl-D-glucosamine + beta-D-galactosyl-1,4-N-acetyl-D-glucosaminyl-R = UDP + N-acetyl-beta-D-glucosaminyl-1,6-beta-D-galactosyl-1,4-N-acetyl-D-glucosaminyl-R. (Gene Ontology, GO_0008109)
amidase activity: ACR, FAAH
  Catalysis of the reaction: a monocarboxylic acid amide + H2O = a monocarboxylate + NH3. (Gene Ontology, GO_0004040)
anandamide 14,15 epoxidase activity: CYP2B6, CYP2D7, CYP4X1
arsenite methyltransferase activity: AS3MT
  Catalysis of the reaction: S-adenosyl-L-methionine + arsenite = S-adenosyl-L-homocysteine + methylarsonate. (Gene Ontology, GO_0030791)
stearoyl-CoA 9-desaturase activity: SCD, SCD5
  Catalysis of the reaction: stearoyl-CoA + 2 ferrocytochrome b5 + O2 + 2 H+ = oleoyl-CoA + 2 ferricytochrome b5 + H2O. (Gene Ontology, GO_0004768)
2-iminobutanoate/2-iminopropanoate deaminase: RIDA

Collection: GO Molecular Function Annotations 2023
